GO term: tetracycline transmembrane transport
Species: Homo sapiens
Database: Gene Ontology annotations
Description: The directed movement of tetracycline from one side of a membrane to the other. Tetracycline is a broad spectrum antibiotic that blocks binding of aminoacyl tRNA to the ribosomes of both Gram-positive and Gram-negative organisms (and those of organelles).
Identifier: GO:0015904
Parent terms: is a organic hydroxy compound transport; is a transmembrane transport
Aspect: biological process
Evidence codes: IEA electronic annotation

Genes annotated directly (1):
- SLC75A1 (solute carrier family 75 member 1): involved in, IEA
